Transcription factor: PKNOX1 (PBX/knotted 1 homeobox 1)
Species: Homo sapiens
Database: TFLink, small-scale evidence

Targets (5):
- MEIS1 (Meis homeobox 1): chromatin immunoprecipitation assay, inferred by curator [GTRD, ReMap, TRRUST]; PMID 27924024, 29087512, 29126285, 12732210
- PF4 (platelet factor 4): inferred by curator [TRRUST]; PMID 29087512, 12732210
- PTPN6 (protein tyrosine phosphatase non-receptor type 6): chromatin immunoprecipitation assay, inferred by curator [GTRD, ReMap, TRRUST]; PMID 20864515, 29087512, 29126285, 27924024
- SYP (synaptophysin): inferred by curator [TRRUST]; PMID 20864515, 29087512
- UGT2B17 (UDP glucuronosyltransferase family 2 member B17): electrophoretic mobility shift assay, inferred by curator [HTRI]; PMID 22900683, 12065766
